# WAY-645466

Organism: Homo sapiens
Source: Probes & Drugs

Targets (15):
- MCL1 (MCL1 apoptosis regulator, BCL2 family member): biochemical pActivity 5.32
- KMT2A (lysine methyltransferase 2A): biochemical pActivity 4.45
- RAD51 (RAD51 recombinase): biochemical pActivity 5.28
- RORC (RAR related orphan receptor C): biochemical pActivity 4.45
- HKDC1 (hexokinase domain containing 1): biochemical pActivity 4.92
- MAPT (microtubule associated protein tau): biochemical pActivity 4.6
- ALDH1A1 (aldehyde dehydrogenase 1 family member A1): biochemical pActivity 5.0
- DNAB: biochemical pActivity 4.72
- ALDOA (aldolase, fructose-bisphosphate A): biochemical pActivity 4.2
- FBXO3 (F-box protein 3): biochemical pActivity 4.85
- FFP: biochemical pActivity 4.55
- MEN1 (menin 1): biochemical pActivity 4.45
- PKM (pyruvate kinase M1/2): biochemical pActivity 4.85
- TGR: biochemical pActivity 4.75
- KDM4E (lysine demethylase 4E): biochemical pActivity 5.0
